Organism: Sus scrofa
Source: Gene Ontology annotations
Aspect: biological process
Evidence codes: IEA electronic annotation

Genes annotated directly: involved in, IEA (4):
- PLA2G3 (phospholipase A2 group III)
- SNX4 (sorting nexin 4)
- VAMP7 (vesicle associated membrane protein 7)
- VAMP8 (vesicle associated membrane protein 8)

GO term: positive regulation of histamine secretion by mast cell
Any process that activates or increases the frequency, rate or extent of histamine secretion by mast cell.
Identifier: GO:1903595
Synonyms: up regulation of histamine secretion by mast cell; up-regulation of histamine secretion by mast cell; upregulation of histamine secretion by mast cell
Parent terms: is a positive regulation of mast cell degranulation; is a positive regulation of hormone secretion; is a positive regulation of inflammatory response; is a positive regulation of multicellular organismal process; is a regulation of histamine secretion by mast cell
Regulates: positively regulates histamine secretion by mast cell
